# focal epilepsy

Organism: Homo sapiens
Source: Alliance of Genome Resources disease annotations
Evidence codes: IEA electronic annotation

An epilepsy that is characterized by seizures that are preceded by an isolated disturbance of a cerebral function and arise from an epileptic focus, a small portion of the brain that serves as the irritant driving the epileptic response.

Associated genes (3):
- CNR1 (cannabinoid receptor 1): implicated via orthology, IEA based on Cnr1 (Rno)
- DEPDC5 (DEP domain containing 5, GATOR1 subcomplex subunit): implicated via orthology, IEA based on depdc5 (Dre)
- MMP9 (matrix metallopeptidase 9): marker via orthology, IEA based on Mmp9 (Rno)

Further genes annotated to more specific terms (73):
ABCB1, ACTB, ADD1, ADK, AGT, AK2, AQP4, AVP, AZGP1, CABP1, CACNA1A, CASP2, CDC42, CHRNA2, CHRNA4, CHRNB2, CPA6, CRH, CRHBP, CXCR4, CYFIP1, DBN1, DCX, DLG4, DTNBP1,
FOS, FOXO3, FYN, GAL, GDNF, GLUD1, GLUD2, GLUL, GRIK5, GRIN2B, GRM1, HCN1, HDAC2, HOMER1, HOMER2, KCNA1, KCNAB1, KCNN4, KCNT1, LGI1, MAP2, MAPT, MBP, MTOR, NAPA,
NOS1, NPRL2, NPRL3, NPY, NPY1R, NPY2R, NSF, NTRK2, PDYN, PGF, PRICKLE1, PTPRZ1, RASGRF1, RELN, RGMA, SCN3A, SHH, SLC32A1, SLC6A1, TBC1D24, VDAC2, YWHAQ, YWHAZ

Identifier: DOID:2234
Synonyms: abdominal epilepsy; amygdalo-hippocampal epilepsies; Amygdalo-Hippocampal Epilepsy; benign occipital epilepsies; Benign Occipital Epilepsy; Childhood Benign Focal Epilepsy
Parent terms: is a epilepsy
Child terms with annotated genes: familial focal epilepsy with variable foci (4); temporal lobe epilepsy (66); benign epilepsy with centrotemporal spikes (1); frontal lobe epilepsy (4)
